Organism: Homo sapiens
Source: Harmonizome dataset PFOCR Pathway Figure Associations 2024
Set type: pathway
Association: protein-pathway associations extracted from figures in published literature
Measurement: association by literature curation

Genes (8):
- AIM2 (absent in melanoma 2)
- CGAS (cyclic GMP-AMP synthase)
- IFI16 (interferon gamma inducible protein 16)
- IFNAR1 (interferon alpha and beta receptor subunit 1)
- IRF3 (interferon regulatory factor 3)
- PINK1 (PTEN induced kinase 1)
- TBK1 (TANK binding kinase 1)
- TOMM40 (translocase of outer mitochondrial membrane 40)

Set: PMC11018843__F3
Parkinson’s disease (PD) and cytosolic DNA sensors (Pathway Figure Optical Character Recognition, )
Study: PMC11018843
Link: https://pfocr.wikipathways.org/figures/PMC11018843__F3.html
